Organism: Homo sapiens
Source: Enrichr library Rummagene signatures
Set type: gene sets mined from supplementary tables of open-access papers
Resource: https://rummagene.com/

Labelled up (17):
- BYSL (bystin like)
- CCL21 (C-C motif chemokine ligand 21)
- CCL4 (C-C motif chemokine ligand 4)
- CCL4L1 (C-C motif chemokine ligand 4 like 1)
- CCL4L2 (C-C motif chemokine ligand 4 like 2)
- CD69 (CD69 molecule)
- CXCL12 (C-X-C motif chemokine ligand 12)
- FOS (Fos proto-oncogene, AP-1 transcription factor subunit)
- FOXP3 (forkhead box P3)
- IL10 (interleukin 10)
- NOB1 (NIN1 (RPN12) binding protein 1 homolog)
- PNO1 (partner of NOB1 homolog)
- RIOK2 (RIO kinase 2)
- RPP25 (ribonuclease P/MRP subunit p25)
- SLAMF1 (signaling lymphocytic activation molecule family member 1)
- TNFRSF4 (TNF receptor superfamily member 4)
- TSR1 (TSR1 ribosome maturation factor)

Set: PMC7197135-12935 2020 1213 MOESM1 ESM.docx-1-IL15 UP V1 UP Pathway
Study: PMC7197135
